Organism: Homo sapiens
Source: miEAA, miRTarBase mature

microRNAs (4):
- hsa-miR-3925-5p
- hsa-miR-4311
- hsa-miR-4524a-3p
- hsa-miR-92a-3p

microRNA set: GNG7
